# renovascular hypertension

Organism: Saccharomyces cerevisiae S288C
Source: Alliance of Genome Resources disease annotations
Evidence codes: IEA electronic annotation

Hypertension due to RENAL ARTERY OBSTRUCTION or compression.

Associated genes (6):
- ZWF1 (glucose-6-phosphate dehydrogenase): marker via orthology, IEA based on G6pd (Rno)
- TIF4631 (translation initiation factor eIF4G): marker via orthology, IEA based on Eif4g2 (Rno)
- NPL3 (mRNA-binding protein NPL3): marker via orthology, IEA based on Srsf1 (Rno)
- HOS1 (histone deacetylase): marker via orthology, IEA based on Hdac8 (Rno)
- TIF4632 (translation initiation factor eIF4G): marker via orthology, IEA based on Eif4g2 (Rno)
- PEP4 (proteinase A): marker via orthology, IEA based on REN (Hsa)

Identifier: DOID:1591
Synonyms: Goldblatt Hypertension; Goldblatt Syndrome; renal vascular hypertension
Parent terms: is a renal hypertension
